Compound: PD085917
Species: Homo sapiens
Database: Probes & Drugs

Targets (62):
- CSNK1A1 (casein kinase 1 alpha 1): biochemical pActivity 5.5
- CDC42BPA (CDC42 binding protein kinase alpha): biochemical pActivity 5.1
- INSR (insulin receptor): biochemical pActivity 6.6
- CSNK1D (casein kinase 1 delta): biochemical pActivity 5.2
- MAPK12 (mitogen-activated protein kinase 12): biochemical pActivity 5.8
- ITK (IL2 inducible T cell kinase): biochemical pActivity 6.5
- CDK1 (cyclin dependent kinase 1): biochemical pActivity 5.8
- TAOK1 (TAO kinase 1): biochemical pActivity 6.0
- ROCK1 (Rho associated coiled-coil containing protein kinase 1): biochemical pActivity 6.2
- PRKCI (protein kinase C iota): biochemical pActivity 5.6
- PAK4 (p21 (RAC1) activated kinase 4): biochemical pActivity 5.8
- ALK (ALK receptor tyrosine kinase): biochemical pActivity 7.1
- SRC (SRC proto-oncogene, non-receptor tyrosine kinase): biochemical pActivity 6.7
- MET (MET proto-oncogene, receptor tyrosine kinase): biochemical pActivity 5.7
- PRKD3 (protein kinase D3): biochemical pActivity 5.2
- FLT3 (fms related receptor tyrosine kinase 3): biochemical pActivity 6.4
- EGFR (epidermal growth factor receptor): biochemical pActivity 6.1
- ROS1 (ROS proto-oncogene 1, receptor tyrosine kinase): biochemical pActivity 6.8
- MAP4K2 (mitogen-activated protein kinase kinase kinase kinase 2): biochemical pActivity 5.6
- PAK1 (p21 (RAC1) activated kinase 1): biochemical pActivity 5.2
- CHEK2 (checkpoint kinase 2): biochemical pActivity 6.4
- MAPK13 (mitogen-activated protein kinase 13): biochemical pActivity 5.8
- AURKB (aurora kinase B): biochemical pActivity 8.0
- FRK (fyn related Src family tyrosine kinase): biochemical pActivity 7.5
- KDR (kinase insert domain receptor): biochemical pActivity 5.4
- NEK2 (NIMA related kinase 2): biochemical pActivity 6.1
- FES (FES proto-oncogene, tyrosine kinase): biochemical pActivity 6.5
- HIPK4 (homeodomain interacting protein kinase 4): biochemical pActivity 5.3
- RPS6KA5 (ribosomal protein S6 kinase A5): biochemical pActivity 6.3
- ROCK2 (Rho associated coiled-coil containing protein kinase 2): biochemical pActivity 6.4
- NTRK2 (neurotrophic receptor tyrosine kinase 2): biochemical pActivity 5.8
- MARK3 (microtubule affinity regulating kinase 3): biochemical pActivity 5.7
- CAMK2D (calcium/calmodulin dependent protein kinase II delta): biochemical pActivity 5.4
- CSF1R (colony stimulating factor 1 receptor): biochemical pActivity 6.2
- ERBB2 (erb-b2 receptor tyrosine kinase 2): biochemical pActivity 6.9
- MELK (maternal embryonic leucine zipper kinase): biochemical pActivity 6.6
- PLK4 (polo like kinase 4): biochemical pActivity 6.7
- ERBB4 (erb-b2 receptor tyrosine kinase 4): biochemical pActivity 6.0
- LYN (LYN proto-oncogene, Src family tyrosine kinase): biochemical pActivity 8.4
- MAP4K5 (mitogen-activated protein kinase kinase kinase kinase 5): biochemical pActivity 7.4
- BTK (Bruton tyrosine kinase): biochemical pActivity 7.5
- LIMK1 (LIM domain kinase 1): biochemical pActivity 6.7
- CAMK1 (calcium/calmodulin dependent protein kinase I): biochemical pActivity 5.9
- RPS6KB1 (ribosomal protein S6 kinase B1): biochemical pActivity 5.9
- STK3 (serine/threonine kinase 3): biochemical pActivity 5.5
- PRKAA1 (protein kinase AMP-activated catalytic subunit alpha 1): biochemical pActivity 5.8
- NTRK3 (neurotrophic receptor tyrosine kinase 3): biochemical pActivity 7.1
- CLK4 (CDC like kinase 4): biochemical pActivity 5.3
- SRMS (src-related kinase lacking C-terminal regulatory tyrosine and N-terminal myristylation sites): biochemical pActivity 6.9
- PTK6 (protein tyrosine kinase 6): biochemical pActivity 7.9
- IGF1R (insulin like growth factor 1 receptor): biochemical pActivity 6.2
- AXL (AXL receptor tyrosine kinase): biochemical pActivity 7.2
- FGFR1 (fibroblast growth factor receptor 1): biochemical pActivity 5.9
- MAP4K4 (mitogen-activated protein kinase kinase kinase kinase 4): biochemical pActivity 5.4
- NTRK1 (neurotrophic receptor tyrosine kinase 1): biochemical pActivity 5.9
- SLK (STE20 like kinase): biochemical pActivity 5.9
- RET (ret proto-oncogene): biochemical pActivity 6.5
- FER (FER tyrosine kinase): biochemical pActivity 7.5
- MARK2 (microtubule affinity regulating kinase 2): biochemical pActivity 5.9
- AURKA (aurora kinase A): biochemical pActivity 8.1
- FLT1 (fms related receptor tyrosine kinase 1): biochemical pActivity 7.3
- PKN2 (protein kinase N2): biochemical pActivity 5.2
